# sister chromatid biorientation (GO:0031134)

Organism: Saccharomyces cerevisiae
Source: YeastEnrichr library GO Biological Process 2018
Set type: genes annotated to a Gene Ontology biological process

Genes (10):
- SPC105 (kinetochore-microtubule binding complex subunit SPC105)
- SGO1 (Sgo1p)
- MPS1 (serine/threonine/tyrosine protein kinase MPS1)
- BUB1 (protein kinase BUB1)
- CDC28 (cyclin-dependent serine/threonine-protein kinase CDC28)
- CDC48 (AAA family ATPase CDC48)
- DAM1 (Dam1p)
- BIR1 (survivin)
- SHP1 (protein phosphatase regulator SHP1)
- RTS1 (protein phosphatase 2A regulatory subunit RTS1)
